Gene set: TG(18:2(9Z,12Z)/16:1(9Z)/20:4(8Z,11Z,14Z,17Z))
Species: Homo sapiens
Database: Harmonizome dataset HMDB Metabolites of Enzymes
Link: http://www.hmdb.ca/metabolites/HMDB52526
Set type: metabolite
Association: protein-metabolite associations by manual literature curation
Measurement: association by literature curation

Genes (34):
CPT1A MOGAT2 MOGAT3 PNPLA3 CEL LIPG APOC3 PNLIPRP2 PNPLA4 DGAT2 CETP CES1 APOB CD36 PNLIPRP1 APOA5 LIPF CPT1B PNLIP APOA4 LPL P4HB CPT2 APOA1 PLB1
MTTP MGLL LIPA APOE DGAT1 LIPC LIPE SLC27A1 MOGAT1
